Organism: Xenopus laevis
Source: Gene Ontology annotations
Aspect: molecular function
Evidence codes: IEA electronic annotation

Genes annotated directly (3):
- adprh.S: enables, IEA
- adprhl1.L (ADP-ribosylhydrolase like 1 L homeolog): enables, IEA
- adprhl1.S (ADP-ribosylhydrolase like 1 S homeolog): enables, IEA

GO term: ADP-ribosylarginine-[protein] hydrolase activity
Catalysis of the reactions: H2O + N(omega)-(ADP-D-ribosyl)-L-arginyl-[protein] = ADP-D-ribose + L-arginyl-[protein], and H2O + N(omega)-(ADP-D-ribosyl)-L-arginine = ADP-D-ribose + L-arginine.
Identifier: GO:0003875
Synonyms: ADP-ribosylarginine hydrolase activity; ADPribosylarginine hydrolase activity
Parent terms: is a hydrolase activity, hydrolyzing N-glycosyl compounds; is a catalytic activity, acting on a protein
